[3-methyl-2-oxobutanoate dehydrogenase (acetyl-transferring)] kinase activity
Bos taurus, Gene Ontology annotations

Catalysis of the reaction: ATP + L-seryl-[3-methyl-2-oxobutanoate dehydrogenase] = ADP + H+ + O-phospho-L-seryl-[3-methyl-2-oxobutanoate dehydrogenase].

Identifier: GO:0047323
Synonyms: [3-methyl-2-oxobutanoate dehydrogenase (lipoamide)] kinase activity
Parent terms: is a protein serine/threonine kinase activity
Aspect: molecular function
Evidence codes: IEA electronic annotation; ISS sequence or structural similarity

Genes annotated directly (1):
- BCKDK (branched chain keto acid dehydrogenase kinase): enables, IEA; ISS
